extracellular ligand-gated monoatomic ion channel activity
Macaca mulatta, Gene Ontology annotations

Enables the transmembrane transfer of an ion by a channel that opens when a specific extracellular ligand has been bound by the channel complex or one of its constituent parts.

Identifier: GO:0005230
Parent terms: is a ligand-gated monoatomic ion channel activity
Child terms with annotated genes: excitatory extracellular ligand-gated monoatomic ion channel activity (31); inhibitory extracellular ligand-gated monoatomic ion channel activity (5); transmitter-gated monoatomic ion channel activity (64)
Aspect: molecular function
Evidence codes: IEA electronic annotation

Genes annotated directly: enables, IEA (48):
GABRG3, TRPV1, GABRA3, LOC719678, GABRB3, CHRNB3, GLRB, GABRR2, GLRA3, GABRE, GABRQ, GABRR3, CHRNB4, GLRA4, CHRNA10, GABRA2, CHRNA3, HTR3A, ZACN, GABRD, CHRNB1, CHRNA1, GABRP, CHRNA4, CHRNA6,
CHRNA9, CHRNE, CHRND, GABRB1, GABRG2, HTR3B, CHRNA7, GABRB2, GABRA1, GABRA4, CHRNB2, GABRA6, GLRA2, CHRNA5, A0A1D5QXE5, CHRNG, HTR3E, GABRA5, GLRA1, GABRR1, GABRG1, CHRNA2, HTR3C

Further genes annotated to more specific terms (26):
GRIK2 GRIN3B P2RX7 GRIN2B GRIA1 GRIK3 GRIN2D P2RX5 GRIA2 P2RX4 GRIN1 GRIN3A GRIK4 P2RX1 P2RX2 GRID1 GRIN2A P2RX6 GRIA3 GRIK5 GRIA4 GRIN2C P2RX3 GRIK1 GRID2
SLC17A7
